Organism: Sus scrofa
Source: Gene Ontology annotations
Aspect: cellular component
Evidence codes: IBA biological aspect of ancestor; IDA direct assay; IEA electronic annotation; ISS sequence or structural similarity

Genes annotated directly (14):
- ALPK2 (alpha kinase 2): colocalizes with, IEA | located in, IEA
- PDZD11 (PDZ domain containing 11): is active in, IBA | located in, ISS
- SLC5A6 (solute carrier family 5 member 6): located in, IDA (part of brain microvascular endothelial cell; part of endothelial blood brain barrier) PMID:25809983
- SLC4A4 (solute carrier family 4 member 4): is active in, IBA | located in, IEA; ISS
- ABCC1 (ATP binding cassette subfamily C member 1): is active in, IBA | part of, IEA
- SLC46A1 (solute carrier family 46 member 1): is active in, IEA | located in, IEA
- SLC9A1 (solute carrier family 9 member A1): located in, IDA PMID:1661081; IEA
- SLC35G1 (solute carrier family 35 member G1): is active in, IEA
- SLC51A (solute carrier family 51 member A): is active in, IEA | located in, IEA
- RHCG (Rh family C glycoprotein): is active in, IBA | located in, IEA; ISS
- CD44 (CD44 molecule): is active in, IBA | located in, IDA (part of multinucleated giant cell) PMID:22470101
- ATP7B (ATPase copper transporting beta): colocalizes with, IEA
- SCARB1 (scavenger receptor class B member 1): located in, IDA (part of endothelial blood brain barrier) PMID:16530456
- AQP3 (aquaporin 3): is active in, IBA | located in, ISS; IEA

Genes annotated directly: is active in, IBA | located in, IEA (35):
ABCC3 ABCC5 ABCC6 AQP4 BSND C5AR1 CA11 CXADR ERBIN FRMPD2 LIN7A LOC100152536 LOC100153359 LOC100156854 LOC100517850 LOC100518860 LOC100738425 NUMB PDPN SCRIB SLC16A10 SLC16A3 SLC16A7 SLC16A8 SLC29A2
SLC2A1 SLC40A1 SLC4A1 SLC4A10 SLC4A11 SLC4A7 SLC4A8 SLC4A9 SLC51B SLCO1C1

Genes annotated directly: located in, IEA (107):
SLC6A6, SLC16A12, SLC26A6, PALM, SLC23A2, BSG, STX4, SLC2A9, FXYD5, VANGL2, STX2, EPPK1, SLC41A1, CDH17, NEDD9, ERBB4, LOC100514700, FLOT1, SLC22A5, LEPR, SLC39A8, TEK, SLC22A8, ORAI1, SLC14A1,
FLOT2, SLC22A12, LIN7B, SLC16A6, TRPC4, TFRC, ADCY8, IQGAP1, PKD1, SLC26A11, SLC29A4, ERBB3, MEGF11, SLC6A13, CTNNB1, SLC17A5, LOC100737764, KCNJ4, UMOD, ABCA8, NOD2, CALHM3, SLC5A3, CD81, LIN7C,
HEPH, NKD2, MYO1A, SLC39A14, SLC4A2, LOC102167784, CALHM1, KCNJ10, KCNJ16, CLCN2, DSTYK, SLC4A5, TLR9, CLCNK, OTOF, CNNM2, AQP8, SLC26A1, SLC7A8, SLC39A5, ATP1B1, LOC110255291, SLC9B2, CLDN8, SCTR,
FXYD4, ATP2C2, A0A287AXL4, RAB17, DSP, SLC38A1, SLC22A3, ENPP1, TGFA, SLC26A7, CADM1, LOC100513779, LOC100514149, LPO, ITGA3, AQP2, SLC26A5, SLC6A12, EGFR, SLC43A2, CNNM4, ATP1B3, ABCC10, CLDN1, LOC100737875,
SLC22A4, ANK3, ANK2, SLC29A1, PLPP3, ERBB2, CDH2

Genes annotated directly: is active in, IBA (19):
- C5AR2 (complement C5a receptor 2)
- CFTR (CF transmembrane conductance regulator)
- DLG1 (discs large MAGUK scaffold protein 1)
- EPCAM (epithelial cell adhesion molecule)
- LOC106505329
- LOC110255845
- MTTP (microsomal triglyceride transfer protein)
- SLC10A1 (solute carrier family 10 member 1)
- SLC16A5 (solute carrier family 16 member 5)
- SLC19A1 (solute carrier family 19 member 1)
- SLCO2A1 (solute carrier organic anion transporter family member 2A1)
- SLCO2B1 (solute carrier organic anion transporter family member 2B1)
- SLCO3A1 (solute carrier organic anion transporter family member 3A1)
- SLCO4A1 (solute carrier organic anion transporter family member 4A1)
- SLCO4C1 (solute carrier organic anion transporter family member 4C1)
- SLCO5A1 (solute carrier organic anion transporter family member 5A1)
- SLCO6A1 (solute carrier organic anion transporter family member 6A1)
- TACSTD2 (tumor associated calcium signal transducer 2)
- VSIG1 (V-set and immunoglobulin domain containing 1)

Genes annotated directly: located in, IEA; ISS (10):
ANXA1, AQP1, ATP1A1, BEST1, CHRM3, DIO1, SLC22A1, SLC22A2, SLC22A6, TSHR

Genes annotated directly: located in, ISS; IEA (7):
- MLC1 (modulator of VRAC current 1)
- RHBG (Rh family B glycoprotein)
- KCNQ1 (potassium voltage-gated channel subfamily Q member 1)
- ATP2B1
- AURKA (aurora kinase A)
- SLC31A1 (solute carrier family 31 member 1)
- SLC22A7 (solute carrier family 22 member 7)

GO term: basolateral plasma membrane
The region of the plasma membrane that includes the basal end and sides of the cell. Often used in reference to animal polarized epithelial membranes, where the basal membrane is the part attached to the extracellular matrix, or in plant cells, where the basal membrane is defined with respect to the zygotic axis.
Identifier: GO:0016323
Parent terms: is a plasma membrane region; part of basal plasma membrane
